Organism: Homo sapiens
Source: ChEA3 tissue library, heart
Content: genes co-expressed with the factor in samples of this tissue

Co-expressed genes (300):
PEX39, B3GNT8, SF3B5, TMEM86A, C19orf73, ENKD1, ZGPAT, UQCC4, NUDT16L1, MCAT, FABP6, H2AC25, MRPL2, OXSM, GPANK1, AVPI1, NDUFAF3, ATG4D, NAA38, MRPS12, SDR39U1, PDGFRL, HINT2, FBXL15, ATP5MK,
AJM1, DNAJC30, OXLD1, RMND5B, DCXR, MRPS18A, CYSTM1, SELENOW, RPP25L, RNASEH2C, UQCRQ, AL358852.1, NANOS3, GADD45GIP1, PAM16, DUSP15, TUSC2, MRPL27, PREB, HSPB2-C11orf52, ECI1, NDUFA11, SDHAF1, NDUFA7, MARCHF9,
FASTK, LYRM9, AURKAIP1, RANGRF, GTPBP6, DNAJB12, PSMD8, MZT2B, SNX17, RILP, NDUFB11, CD300C, B3GALT4, POLR2I, SNRNP25, BORCS6, FASTKD4, C8orf82, LYL1, TMEM134, DGCR6L, MRPL57, HES5, MSRA, CCDC116,
TUSC1, SSNA1, CIAO2B, ANTKMT, POLR2J, MRPL12, ALKBH7, TSSC4, NAXE, MRPS11, FIZ1, PPP1R3G, MRPL41, CCDC85B, COPS9, CCDC107, HACL2, BOLA1, FAM174A, LIN7B, UBL5, FPGS, MRPL54, PRADC1, WDR83OS,
SIRT6, HSPB2, METRN, SPATA24, MIGA2, ELAVL3, RPS19BP1, RPL35P2, NDUFA13, ABHD17A, CHLSN, ANKRD37, HSPBP1, NDUFS7, DMAC1, KRT10, URM1, ELOB, COMTD1, BCAT2, MUS81, COA3, ATP5F1D, POLR3GL, TP53I13,
ABCF3, P4HTM, MAF1, TRAPPC2B, POLR2L, COX6B1, HSPB1, SNAPIN, CRELD1, MRPL28, SMIM29, NRTN, MRPL21, ZNF524, CCDC106, SLC66A2, NDUFS8, CLTB, SLC39A3, CISD3, SLX9, NDUFAF8, COMMD5, PGP, TMEM86B,
UCK1, TOLLIP, TMEM203, LAMTOR1, PWWP2B, HSF1, LRRC24, TRIM80P, NR1H2, C6orf136, CUEDC2, MBD3, LRP3, MPV17L2, REX1BD, SIVA1, PTGES2, MRPL38, SCAND1, C6orf52, HIGD2A, MRPS24, DPM3, ELP6, NECAB3,
HTRA2, VPS28, SLC28A1, NDUFB8, EMC6, NTMT2, ST6GALNAC4, MMAB, UXT, PIN1, PMPCA, ABHD14A, DOK7, NDUFB7, RAB11B, AIP, CLPP, ROMO1, TST, WDR45, DOHH, UBL4A, MAP1LC3A, HMGCL, CTD-3105H18.14,
MRPL10, METTL26, ZMAT5, CHCHD2, EMD, RTL8C, SGTA, MIEF2, SURF1, PCBP4, A4GALT, TFEB, HRAS, COX6C, SMDT1, SNORC, ABHD8, CDK2AP2, ZNF628, DAZAP2, DHRSX, ZNHIT1, ZNF511, CHCHD10, MIEN1,
CDC34, UQCC2, SLC25A11, CIAO3, THAP4, CARS2, MRPL40, TMEM186, ENDOG, FAM89B, FDX2, PEX11B, SMIM20, FBXW5, MCRIP1, IGHV4-59, TRAPPC5, PFDN1, MRM1, DNPEP, MCRIP2, CCS, SLC7A9, COX7C, DYNC2I2,
RNF208, MYPOP, BAD, TMEM120A, POMC, ACOT8, RABGGTA, UBL7, C19orf38, C19orf53, TIMM44, HSD17B10, UBALD1, MRPL43, PDXP, FUZ, ISY1, RAB24, MZT2A, EHD1, AGPAT2, RP11-290P14.2, PEF1, MRPL34, USF1,
TUFM, SYNGR2, PACSIN3, SPSB3, COXFA4, ATP5MC1, FBRSL1, EEFSEC, FAM3A, CDKN2D, MRPL14, TPRN, ZNRD2, NDUFB2, MRPS34, ZNF768, ECHS1, ZFTRAF1, DDAH2, TBC1D25, NDUFC1, VEGFB, HAX1, GALT, OGFOD3

Transcription factor: NRL (neural retina leucine zipper)
